sma-3
Caenorhabditis elegans, WormEnrichr library PPI Hubs BioGRID 2018

Set type: interaction partners of the named gene

Genes (14):
- aldo-2 (Fructose-bisphosphate aldolase 2)
- arf-6 (ADP-ribosylation factor 6)
- btbd-10 (BTB domain-containing protein)
- C17E4.10 (PRKC apoptosis WT1 regulator protein)
- daf-3 (Smad protein daf-3)
- mtch-1 (Mitochondrial carrier)
- nap-1 (Nucleosome assembly protein 1-like 1)
- npp-8 (Nucleoporin Nup133/Nup155-like C-terminal domain-containing protein;Nucleoporin Nup133/Nup155-like N-terminal domain-containing protein;Nucleoporin_N domain-containing protein)
- pal-1 (Homeobox protein pal-1)
- thum-1 (THUMP domain-containing protein)
- ufd-2 (Ubiquitin conjugation factor E4 ufd-2)
- uso-1 (Uso1_p115_head domain-containing protein)
- xbx-9 (XK-related protein)
- ZK1055.7 (Protein F37C4.5)
